autosomal recessive cutis laxa type IIB
Homo sapiens, Rat Genome Database disease ontology annotations

A cutis laxa characterized by progeroid features that has material basis in homozygous or compound heterozygous mutation in the PYCR1 gene on chromosome 17q25.3.

Identifier: DOID:0070137
Synonyms: ARCL2B; ARCL2, progeroid type; autosomal recessive cutis laxa type 2B; cutis laxa with progeroid features
Parent terms: is a autosomal recessive cutis laxa type II classic type
Evidence codes: EXP inferred from experiment; IAGP association of genotype and phenotype

Genes annotated directly (1):
- PYCR1 (pyrroline-5-carboxylate reductase 1): EXP from CTD; IAGP from ClinVar; IAGP from OMIM; 5 more
